GFI1 (growth factor independent 1 transcriptional repressor)
Homo sapiens, ChEA3 tissue library, endocrine glands

Content: genes co-expressed with the factor in samples of this tissue

Co-expressed genes (300):
CSK, TAP2, UBASH3A, RASA3, WNT10B, CD2, TRBC1, LFNG, ZAP70, SIT1, IGHJ3P, TIGIT, IGKV3-20, IGKV1-12, RP11-1094M14.8, IGHV3-30, CD7, IGHG3, UBD, GZMA, CXCL9, CTLA4, GZMK, COTL1, PDCD1,
IGHV3-33, TRGC2, LBR, IGKV1D-39, IGLV3-1, TRGC1, RP11-686D22.10, IGHM, TCF19, IGKV2-28, TFDP1, CCR2, IGHV3-23, SH2D1A, ADCY7, PLEC, CTSZ, CD8A, RP11-381E24.1, IGLV2-14, TRBC2, OR2I1, CORO1A, IGKV1-5, SP140,
NKX2-5, DHX9, LTB, NLRC5, IGKV6-21, IGKV4-1, CD3E, GBP5, FAM30B, IGHV3-21, IGLV2-8, IGKV3-11, CCR5, IGHV2-26, IGHG1, CD3D, ADAMDEC1, ZIC2, GALNT14, IL2RB, IGKC, KLRB1, IGHV4-59, FAM30C, EHBP1L1,
HLA-DRA, IGHV1-18, ANXA6, RP4-742C19.12, TRBV12-4, AC013444.1, DSTNP1, IGLC2, RP11-564D11.3, GPA33, SLC17A3, BCO1, HLA-DPB1, IGHV3-66, TRBV12-3, IGHV3-7, PTPRC, RAC2, NCAPD2, HLA-F, TRGV10, HLA-DPA1, IGHV3-74, SCARA3, GBX2,
LMNB1, IGHV4-39, RASAL3, IGLV1-50, IGHV1OR15-4, RP11-361C13.1, IGHJ1, LAMB3, CH17-224D4.1, GPR174, CXorf65, IGKV1-27, TMPO, TOR4A, KRT81, IGKV1-39, IL2RG, SLC7A5, ARHGAP30, CHD1L, IGHV1-46, NYX, PHF19, BTBD16, IGKV1-16,
IGHV1OR15-9, NBN, TRBJ1-6, JCHAIN, RP11-356M20.1, TRBV19, EPRS1, IRAK1, LRRC20, MYH16, OSCAR, TRAV8-6, IGLV1-47, TRBJ1-5, LCK, IGHV3-53, TAF5L, IGLV4-69, BTN3A3, TACC3, CXCR3, PAX2, IGLV9-49, IGKV1-33, ACTR2,
IGKV1-9, ALPK2, MS4A1, TRBV20-1, EVI2B, S1PR4, GPR25, CXCR6, PKN3, NEK6, TAS2R2, BTN3A1, IGLV7-43, IGLC1, ZNF488, NIBAN1, TAP1, CARMIL2, SQOR, IGLL5, RHBDL3, S1PR5, TUBB, MKI67, WIPF1,
CPNE5, NUP188, IGHJ5, FCRL4, TRBV4-1, MGAT5B, LY6K, ELFN2, IGHV1-69-2, ITGB2, LMNB2, IGHJ4, IGKV2D-28, GPR45, ENG, CR2, BIRC3, CD79B, CH17-224D4.2, IGKJ5, CARD11, IGHV1OR15-1, RP11-294C11.4, INTS8, IGLV3-21,
ADAR, ZWINT, ELK3, BOP1, PTDSS1, TRAV12-1, TRAV2, HDGF, B4GALNT1, HNRNPF, IKZF1, RPS2P5, IGLV2-11, IGKV1-17, AC125634.1, SAPCD2, IGKV2D-30, CIMIP2C, PKM, NOLC1, IGHD, CAD, PTPRCAP, EIF3B, P2RY10,
MCM6, IGKV1-6, TM4SF18, UBASH3B, IGKV3-15, LAPTM5, IGHG4, RTP5, HAVCR1, CCL19, TRDV1, CEP55, SERTAD4, RP13-644M16.5, RCC2, FXYD5, SKA3, TFAP2A, ARL4C, CNN2P1, IGLV1-40, TRBV9, CD37, IGHJ2, IGKV1D-37,
JPT2, S100A16, TRBJ1-4, RP13-685P2.7, DPYSL3, IGHV5-78, RRAS2, CH17-212P11.4, IL10RA, IGHV5-51, CTB-60B18.15, SNX18P7, AIDA, HNF1B, TM4SF19-DYNLT2B, RP5-903E17.2, PHC2, RP11-294C11.5, IGHV4-4, YWHAH, IGLV3-9, LRRN4, IGLV2-5, LYN, TRNP1,
WNT7B, HAPLN3, IL16, CERKL, IGKV2-30, IGHV1-45, PTGDR, STAP1, MYBL2, FOSL1, RP11-402J7.2, IGKV1D-16, TRBV3-1, ANLN, IGHV3-48, GZMH, IGHV1-3, AKNA, EVL, CD8B, IGKV2-24, IGKV1-8, MCMBP, WWTR1, MPZL1
